Organism: Xenopus tropicalis
Source: Alliance of Genome Resources disease annotations
Evidence codes: IEA electronic annotation

Associated genes (1):
- ciao1 (cytosolic iron-sulfur assembly component 1): implicated via orthology, IEA based on CIAO1 (Hsa)

Disease: multiple mitochondrial dysfunctions syndrome 10
A multiple mitochondrial dysfunctions syndrome characterized by proximal and axial muscle weakness, fluctuating creatine kinase elevation, respiratory insufficiency and central nervous symptoms, including learning difficulties and neurobehavioral comorbidities, that has material basis in compound heterozygous mutation in the CIAO1 gene on chromosome 2q11.
Identifier: DOID:0070737
Synonyms: MMDS10
Parent terms: is a autosomal recessive disease; is a multiple mitochondrial dysfunctions syndrome
